jejuni
Homo sapiens, Harmonizome dataset GeneRIF Biological Term Annotations

Set type: biological term
Association: gene-biological term associations from literature-supported statements describing functions of genes
Measurement: association by literature curation

Genes (16):
- CDC42 (cell division cycle 42)
- SLC22A4 (solute carrier family 22 member 4)
- TLR4 (toll like receptor 4)
- NOD1 (nucleotide binding oligomerization domain containing 1)
- NFKB1 (nuclear factor kappa B subunit 1)
- RAC1 (Rac family small GTPase 1)
- PIK3CG (phosphatidylinositol-4,5-bisphosphate 3-kinase catalytic subunit gamma)
- TLR2 (toll like receptor 2)
- IL2RA (interleukin 2 receptor subunit alpha)
- CD14 (CD14 molecule)
- CXCL8 (C-X-C motif chemokine ligand 8)
- AKT1 (AKT serine/threonine kinase 1)
- EGF (epidermal growth factor)
- MUC2 (mucin 2, oligomeric mucus/gel-forming)
- IL6 (interleukin 6)
- TLR5 (toll like receptor 5)
